HCST (Homo sapiens): relations recorded in MSigDB transcription factor motif sets

HCST has its expression controlled by ATF4; EBF2; ETS1; ETS2; GCM1; GTF3A; REL; RELA; SP1; ZIC1.